Disease: autosomal dominant intellectual developmental disorder 55
Species: Caenorhabditis elegans
Database: Alliance of Genome Resources disease annotations
Description: An autosomal dominant intellectual developmental disorder that is characterized by onset of myoclonic seizures in the first years of life, global developmental delay, intellectual disability, speech delay and ataxic gait that has material basis in heterozygous mutation in the NUS1 gene on chromosome 6q22.
Identifier: DOID:0080227
Synonyms: autosomal dominant intellectual developmental disorder 55 with seizures; autosomal dominant mental retardation 55; autosomal dominant mental retardation 55 with seizures; INTELLECTUAL DISABILITY, AUTOSOMAL DOMINANT 55, WITH SEIZURES; MRD55
Parent terms: is a autosomal dominant intellectual developmental disorder
Evidence codes: IEA electronic annotation

Associated genes (1):
- F37B12.3 (ditrans,polycis-polyprenyl diphosphate synthase): implicated via orthology, IEA based on NUS1 (Hsa), Tango14 (Dme)
